Organism: Danio rerio
Source: Gene Ontology annotations
Aspect: molecular function
Evidence codes: IBA biological aspect of ancestor; IEA electronic annotation

Genes annotated directly (2):
- nudt1 (nudix (nucleoside diphosphate linked moiety X)-type motif 1): enables, IEA; IBA
- nudt15 (nudix (nucleoside diphosphate linked moiety X)-type motif 15): enables, IBA; IEA

GO term: 8-oxo-7,8-dihydroguanosine triphosphate pyrophosphatase activity
Catalysis of the reaction: 8-oxo-7,8-dihydroguanosine triphosphate (8-oxo-GTP) + H2O = 8-oxo-7,8-dihydroguanosine diphosphate (8-oxo-GDP) + phosphate. 8-oxo-7,8-dihydroguanosine triphosphate (8-oxo-GTP) is the oxidised form of the free guanine nucleotide and can act as a potent mutagenic substrate for transcription.
Identifier: GO:0008413
Synonyms: 7,8-dihydro-8-oxoguanine-triphosphatase activity; 8-oxo-7,8-dihydroguanine triphosphatase activity; 8-oxo-7,8-dihydroguanosine triphosphatase activity; 8-oxo-GTPase activity
Parent terms: is a nucleoside triphosphate diphosphatase activity
